Organism: Homo sapiens
Source: GeneSigDB
Tissue: Leukemia
Study organism: Human
Platform: affy_U133Plus2
Source paper: PMID 18842155, Table21

Genes (26):
ANXA1, BSG, CD79B, CHRFAM7A, CXCL2, ELK3, FHIT, FLT3, GHITM, HOXA10, HOXA9, KLRK1, LGALS1, MBNL1, MEF2A, MEF2C, MEIS1, MME, MYLK, OTUB1, RYK, SMAD1, STK39, WFS1, YES1,
ZHX2

Signature: Leukemia_Tsai08_30genes
Table 2 Details of the selected genes by the frequency-based method for the Leukemia data set
